microRNA set: HEATR1
Species: Homo sapiens
Database: miEAA, NPInter mature

microRNAs (39):
- hsa-miR-124-3p
- hsa-miR-143-3p
- hsa-miR-146a-3p
- hsa-miR-183-3p
- hsa-miR-203a-3p
- hsa-miR-204-3p
- hsa-miR-211-3p
- hsa-miR-212-5p
- hsa-miR-223-3p
- hsa-miR-297
- hsa-miR-3163
- hsa-miR-3174
- hsa-miR-340-5p
- hsa-miR-4280
- hsa-miR-4302
- hsa-miR-4303
- hsa-miR-494-3p
- hsa-miR-506-3p
- hsa-miR-543
- hsa-miR-548a-5p
- hsa-miR-548b-3p
- hsa-miR-548c-3p
- hsa-miR-548d-3p
- hsa-miR-548h-5p
- hsa-miR-548i
- hsa-miR-548j-5p
- hsa-miR-548n
- hsa-miR-548w
- hsa-miR-559
- hsa-miR-562
- hsa-miR-573
- hsa-miR-574-3p
- hsa-miR-579-3p
- hsa-miR-593-3p
- hsa-miR-595
- hsa-miR-615-3p
- hsa-miR-648
- hsa-miR-7-2-3p
- hsa-miR-802
